congenital myopathy 16
Drosophila melanogaster, Alliance of Genome Resources disease annotations

A congenital myopathy that is characterized by onset of hypotonia and tremor in infancy and that has material basis in heterozygous mutation in the MYBPC1 gene on chromosome 12q23. Patients have mildly delayed walking, unsteady gait, proximal muscle weakness, and a high-frequency tremor of the limbs.

Identifier: DOID:0081348
Synonyms: CMYO16; CMYP16; Congenital Myopathy with Tremor; myogenic tremor; MYOTREM
Parent terms: is a autosomal dominant disease; is a congenital myopathy; is a Tremor
Evidence codes: IEA electronic annotation

Associated genes (1):
- MnM (myomesin and myosin binding protein): implicated via orthology, IEA based on MYBPC1 (Hsa), Mybpc1 (Mmu)
